Organism: Rattus norvegicus
Source: miEAA, Cellular miRNAome Highly expressed mature

microRNAs (4):
- rno-let-7b-5p
- rno-let-7e-5p
- rno-let-7f-5p
- rno-let-7c-5p

microRNA set: Highly expressed in Cumulus oophorus
